Abnormal Muscle Tone MP:0004142
Mus musculus, Enrichr library MGI Mammalian Phenotype Level 4 2024

Set type: genes associated with a phenotype
Resource: http://www.informatics.jax.org/

Genes (12):
Hcrtr2, Scn8a, Tardbp, Lmna, Clmp, Aspa, Adra1d, Runx3, Hcrt, Ndufs4, Myoz1, Dmd
